ATP10B (Homo sapiens): relations recorded in curated interaction databases

ATP10B interacts with PHACTR3 (IntAct/BioGRID) [PMID 28330616]; RNF11 (BioGRID) [PMID 31985874]; TMEM30A (IntAct) [PMID 25947375, 32172343].
ATP10B is in a complex with TMEM30A (IntAct) [PMID 14681455, 20961850, 25947375, 26567335, 27458383, 30509129 and 1 more].